MYCOPHENOLIC HYDROXAMIC ACID
Homo sapiens, Probes & Drugs

Targets (13):
- HDAC1 (histone deacetylase 1): biochemical pActivity 5.3
- HDAC10 (histone deacetylase 10): biochemical pActivity 5.3
- HDAC11 (histone deacetylase 11): biochemical pActivity 5.3
- HDAC2 (histone deacetylase 2): biochemical pActivity 5.3
- HDAC3 (histone deacetylase 3): biochemical pActivity 5.3
- HDAC4 (histone deacetylase 4): biochemical pActivity 5.3
- HDAC5 (histone deacetylase 5): biochemical pActivity 5.3
- HDAC6 (histone deacetylase 6): biochemical pActivity 5.3
- HDAC7 (histone deacetylase 7): biochemical pActivity 5.3
- HDAC8 (histone deacetylase 8): biochemical pActivity 5.3
- HDAC9 (histone deacetylase 9): biochemical pActivity 5.3
- IMPDH1 (inosine monophosphate dehydrogenase 1): biochemical pActivity 6.81
- IMPDH2 (inosine monophosphate dehydrogenase 2): biochemical pActivity 6.95
